Simple columnar epithelial cell, pancreas
Homo sapiens, Human Reference Atlas ASCT+B tables

Located in: Major duodenal papilla; Common bile duct
Organ: pancreas

Gene markers (4):
- CFTR (CF transmembrane conductance regulator)
- Keratin 19
- Keratin 7
- PDX1 (pancreatic and duodenal homeobox 1)
